Organism: Mus musculus
Source: MSigDB 2026.2.Mm, Mammalian Phenotype Ontology

Members (11):
Adcy3, Chl1, Dlx5, Ebf2, Klf7, Nrp2, Or10a2, Or10a4, Or10a5, Vmn1r49, Zeb1

Gene list: MP_ABNORMAL_OLFACTORY_NEURON_INNERVATION_PATTERN
any changes in the placement, morphology or number of axons from olfactory neurons to an effector tissue or to olfactory glomeruli or olfactory bulb
Exact source: MP:0012014
